# preimplantation embryonic lethality 2

Organism: Homo sapiens
Source: GenCC gene-disease validity submissions

Genes (1):
- PADI6 (peptidyl arginine deiminase 6): strong (autosomal recessive, Ambry Genetics); strong (autosomal recessive, Labcorp Genetics (formerly Invitae)) PMID:18599511 PMID:21147087; strong (autosomal dominant, PanelApp Australia) PMID:27545678 PMID:29693651; strong (autosomal recessive, PanelApp Australia) PMID:27545678 PMID:29693651

Identifier: MONDO:0014978
